Organism: Homo sapiens
Source: Probes & Drugs

Targets (11):
- CHRNA10 (cholinergic receptor nicotinic alpha 10 subunit): biochemical pActivity 7.3
- CHRNA2 (cholinergic receptor nicotinic alpha 2 subunit): biochemical pActivity 7.3
- CHRNA3 (cholinergic receptor nicotinic alpha 3 subunit): biochemical pActivity 7.3
- CHRNA4 (cholinergic receptor nicotinic alpha 4 subunit): biochemical pActivity 7.3
- CHRNA5 (cholinergic receptor nicotinic alpha 5 subunit): biochemical pActivity 7.3
- CHRNA6 (cholinergic receptor nicotinic alpha 6 subunit): biochemical pActivity 7.3
- CHRNA7 (cholinergic receptor nicotinic alpha 7 subunit): biochemical pActivity 7.3
- CHRNA9 (cholinergic receptor nicotinic alpha 9 subunit): biochemical pActivity 7.3
- CHRNB2 (cholinergic receptor nicotinic beta 2 subunit): biochemical pActivity 7.3
- CHRNB3 (cholinergic receptor nicotinic beta 3 subunit): biochemical pActivity 7.3
- CHRNB4 (cholinergic receptor nicotinic beta 4 subunit): biochemical pActivity 7.3

Compound: PD200911
